NFAT5
Homo sapiens, Harmonizome dataset Pathway Commons Protein-Protein Interactions

nuclear factor of activated T-cells 5, tonicity-responsive. The product of this gene is a member of the nuclear factors of activated T cells family of transcription factors. Proteins belonging to this family play a central role in inducible gene transcription during the immune response. This protein regulates gene expression induced by osmotic stress in mammalian cells. Unlike monomeric members of this protein family, this protein exists as a homodimer and forms stable dimers with DNA elements. Multiple transcript variants encoding different isoforms have been found for this gene. [provided by RefSeq, Jul 2008] (NCBI Entrez Gene Database, 10725)

Link: http://www.ncbi.nlm.nih.gov/gene/10725
Set type: interacting protein
Association: protein-protein associations from low-throughput or high-throughput protein-protein interaction data
Measurement: association by data aggregation

Genes (156):
ABL1 AHCY ALMS1 ALYREF ANAPC1 ARHGEF12 ARID3A ARID3B ASPH ATM CAMK2A CAMK2D CASK CDK5 CMAS CNBP CSNK1A1 CSNK1A1L DDB1 DDB2 DDX17 DDX5 DECR2 DNAJC9 DOHH
EIF3A EIF3B EIF3C EIF3D EIF3E EIF3F EIF3K EIF3L EIF3M EML3 EPPK1 FBL FKBP4 FLAD1 FN1 FOXC1 FOXK1 FOXP3 GLUD1 GOLGA1 H1-0 H1-10 H1-2 H1-4 H1-5
H4C6 HERC2 HMGA1 HMGA2 HMGB2 HMGB3 HNF1A HNRNPA0 HNRNPAB HNRNPD HNRNPDL HNRNPU HSPA8 KIFC1 LIG3 LIMD1 LYZ MACF1 MAX MCL1 MGME1 MPG MRPS23 MSH2 MSH3
MSH6 MYC NFU1 OSBPL3 OSBPL6 PARP1 PARP2 PARP4 PLCG1 PNKP POLE POLE3 POLG POLR1C POLR2E POLR2H POLR3A POLR3B POLR3C POLR3D POLR3E POLR3F POLR3H POU2F1 PRKDC
PTPN6 PUM2 RBM39 REPIN1 RFC1 RFC2 RFC3 RFC4 RFC5 RPA1 RPA2 RPA3 RPL17 RPL23 RPL23A RPL24 RPL31 RPL35 RPL38 RPS10 RPS11 RPS15A RPS23 RPS25 RPS26
RPS3 RPS4X RPS4Y2 RPS6 RPS7 SARS1 SET SMARCA5 SMARCAL1 SOX9 SRP14 SRP9 SSB SSBP1 SUB1 SUMO2 TAF1 TBC1D4 TFAM TFPI TOP1 TRMT6 TRPS1 UBR4 VBP1
XRCC1 XRCC5 XRCC6 YBX1 YBX3 ZNRD2
